Organism: Homo sapiens
Source: Alliance of Genome Resources disease annotations
Evidence codes: IAGP association of genotype and phenotype; IEA electronic annotation

Associated genes (1):
- C3 (complement C3): implicated via orthology, IEA based on C3 (Mmu) | implicated, IAGP

Disease: complement component 3 deficiency
A complement deficiency that is characterized by deficiency of complement component 3 that increases susceptibility to infection and autoimmune diseases and has material basis in autosomal recessive inheritance of mutation in the C3 gene on chromosome 19p13.3, has symptom recurrent bacterial infections.
Identifier: DOID:8354
Synonyms: C3D; C3 deficiency; C3 deficiency, autosomal recessive; complement component 3 deficiency, autosomal recessive
Parent terms: is a complement deficiency
